Organism: Homo sapiens
Source: TFLink, small- and large-scale evidence (part 2 of 2)

Targets, continued:
RO60, ZNF416, AP2S1, PRR3, RRAS, GORASP2, OGT, NPDC1, SARNP, RIBC2, SHARPIN, SUGP1, YTHDF3, CBLL1, NCOA7, CTNND1, RTEL1, KLHDC10, KCMF1, CNEP1R1, GNAS, AHCYL1, KHK, SH3GL1, TMCC1,
IRS1, OSGIN1, LRRCC1, SLC25A6, ZMIZ2, SAMD15, SIL1, TBX3, SEC14L5, C17orf113, SPOP, NUP93, VTI1A, DMRT2, AQP3, CNOT6, FAM186A, RBBP6, TRAPPC14, WDR74, BZW2, ATF6B, LTBP4, CHD4, MAN2B1,
KCNJ5, PINK1, PSMB4, TRMU, UBR3, TSHR, GEMIN5, ZSCAN22, TERF2, TMEM181, GLT8D2, GNB2, BCO2, EIF5B, DNTTIP2, NDUFS6, PDCD6, PHAF1, C1QTNF2, CCZ1, OAS3, LHFPL5, CHST14, POC1A, JRK,
LYRM1, RND1, C19orf67, NIT2, COQ10B, RPS6KA5, SLC7A6OS, SUV39H2, BBS1, TLE3, SS18L1, RPL7A, DYNLT4, RANBP6, SDCBP2, MRPL50, CCT5, COMMD6, TRADD, RALBP1, CRCP, CLN5, ECE1, PRRT2, PPM1H,
TMED8, ZNF251, FAM135A, PDGFB, CDK13, ABHD13, RNF141, GRSF1, DIO1, RAN, MLLT1, MEIS1, POLR2D, NUDT3, CLTA, YPEL1, IQGAP3, VRK3, RHBG, AQR, TSLIG3A, GBA2, DNAH11, TPM4, SORL1,
ZNF480, TMEM9B, SNAPIN, YBX1, CHI3L2, PALM2AKAP2, USP40, CSNK2A1, CACNB3, PRAG1, ANAPC5, ELAPOR1, NPM3, FAM209A, SLC38A3, MAU2, SOD2, ATAD1, ENTREP3, ZNF706, PSMC3IP, DPCD, ATAD2B, CACNG2, ABCC2,
PNMT, PPP2R5B, BFAR, ZMAT3, NPM1, CUEDC2, EIF5, CCDC88A, DUS2, RAB4A, KRABD5, ZNF609, RAB4B, DIPK1A, CANT1, DDX10, AKAIN1, TGOLN2, ALKBH4, FANCM, NXPH4, IQCE, NR1H3, ZNF491, PPP1CA,
OTUD7B, PPA1, BBS4, EML6, SLC16A3, IER2, PPIL6, PHLDA3, RAB11FIP5, IKZF4, GATAD1, RANBP3, APOL2, STRN3, PSCA, CAPS2, DNAJC18, PALD1, MCUB, AGPAT1, DDX28, NECAP2, NRN1L, IPO9, MAN1A1,
RBM42, NUDT9, EPHB3, SF3A3, TPR, PLEKHG2, ZFPM1, MEST, SLC71A1, NOL4L, CITED2, POLN, PDXP, HSP90AA1, FAM168A, STAB1, HYPK, PXYLP1, GLOD5, ASDURF, C16orf86, GET3, ARID4B, DCAF12, SCNM1,
BCS1L, ACTMAP, ZNF234, SYNCRIP, RAB42, ACTN1, TOX4, CSNK1G3, NDUFAF3, SNRPA1, ZDHHC16, KIAA0319L, PDCL, CERCAM, MROH1, ZBTB35, LPCAT1, SUPT16H, PPP1R9B, CPD, TRIM46, RPL37, H1-10, PRPF18, TLE5,
CALR, DCUN1D5, FBXW7, RESP18, FKBP4, TBX2, ANO8, AMFR, MLEC, MED15, SLC11A2, DNMT3A, KIFBP, SIAH2, CEP57L1, RPAP1, DYNC2I1, PIEZO1, SPHK1, PARP2, LMF2, HIGD2A, SH3RF2, GFPT1, IGSF8,
TSLIG2, MZT1, PANX1, AFTPH, CCDC127, E2F3, ERAP1, ST6GALNAC2, MSRB1, TRIM47, SRPRA, SNX9, MYDGF, LTB4R2, HSDL2, CUX1, GGT1, SLC25A3, SURF6, APBB1, APPBP2, SESN2, ABCA3, SCGB2B2, VPS16,
FBXO21, MAP1LC3B, KRR1, CINP, VPS37C, HAT1, MTCL2, RNF115, ORC1, PUM3, BSG, THBS1, CORO1A, NR1D2, EIF4A1, CLDND2, UQCC4, STX3, COMMD2, COMMD1, VIPAS39, PMM2, BLOC1S5-TXNDC5, RNF130, KANSL3,
MLPH, COPS7B, NECTIN1, DNAAF3, DAP3, FCHSD2, TIMM22, MAPK8IP2, NUDT1, PRKAB1, NEURL3, ARMH3, STN1, GDF5, NOM1, INSR, PLK3, MRPL38, WNK4, SHLD3, PCID2, ESCO1, ZNF638, HEXA, WDTC1,
SAAL1, DENND6A, PIGK, MGAT4A, EEA1, PIGT, NDUFA5, ZSCAN16, CBR1, RBP1, HNF4A, ERI1, CYBA, CBLN2, GIPC1, C17orf75, INPP5K, ANTKMT, C1orf74, ZNF526, CRAMP1, GSK3A, LGR5, SLC22A31, LARP7,
NCOA3, ALS2, NDUFA7, BNIP2, F10, RABAC1, RPS3A, ZNF791, MBNL2, CRY1, HID1, HPS6, FZD9, IFNAR1, RETREG3, PCNX4, BSN, COA7, FBXO4, EML3, WDR46, CALB2, RPSA, KPNA3, ZBTB9,
UBR4, PTRH1, ASL, HESX1, ZNF227, MYO9B, MTRF1, HDAC2, CLGN, TAFA2, CYB561D1, FBXL19, GPR158, PWP1, CNTNAP5, SLC38A2, ZNF7, RAPGEF5, KLHDC4, ZNF607, ONECUT1, METTL3, WDR24, FBXW2, TOR1AIP1,
RPAP3, ABCC10, MXRA7, DHX38, PRPF31, TRAK2, LONP1, PRH1, MPP2, STIP1, SLC71A3P, TMEM179B, RGL3, FASTK, TUBA1C, PEX12, TRAPPC2L, REXO2, SPON2, ZNF524, PSEN1, TMEM260, CCDC24, MARCHF2, MORC3,
ARCN1, ZNHIT3, RRP36, DYRK4, EME2, KIAA0513, CCNY, ISG20L2, HSCB, ARHGEF37, VPS33B, ASB1, ANKZF1, ADM, PSENEN, UBE3D, SHB, RPL13, PCNX1, ABCA4, IMPA2, EPOR, ZCRB1, WDR3, PRKCA,
CYREN, CHD2, NBPF12, MANBAL, COQ5, RTN4, TRPC7, ZNF200, SPINK2, LMAN2L, RCC1L, CCT8, SLC2A9, RPS10, SLC6A6, TBCC, WDR83, SNU13, TGM2, PSD, MED27, NSMCE2, SP3, FUZ, MRPS33,
AP2B1, SCAF8, UBP1, UVSSA, EHMT2, YWHAG, PGP, UNC13D, EPN1, ADORA2A, ANGPTL1, SMARCC1, TRNP1, ATRIP, NR2F1, RRP1B, KMT5A, ZNF280B, NDUFB7, CABIN1, ARHGEF28, CORO6, MED13, FUT5, INCA1,
NKIRAS2, PAWR, SDF2, DGCR8, RAB11FIP1, BNIP3L, BIRC6, IPO5, CKB, RNF10, MFSD11, UNC80, TBCEL, CLEC16A, RASGRF2, PRRT1B, CTSD, DLGAP4, SEMA3G, BRME1, AKAP7, YIF1A, DDX11, SCGN, YARS1,
SNRPA, BBIP1, FAM182B, PIP5K1B, RASIP1, SSTR5, SAFB2, SEC22C, UBQLN4, AUP1, NQO2, APH1A, HACD2, ADAP2, CCDC22, SCAMP1, CFAP298, ABHD5, CHRAC1, MED12, ZNF761, SLC12A1, GLUL, KIF11, TARS2,
GLS, MED16, DPH1, MRPL46, ARPIN-AP3S2, TRIM15, DLG1, MGST3, RPL29, RBMS1, PKN2, SLC68A1, TALDO1, PSMC2, E2F6, MAGEH1, NCAPD3, FRRS1, SLC7A5, ANKFY1, NFKB2, SNAI3, STAU2, DENND6B, PPARD,
EIF3G, SYCE3, TMEM60, KHDC4, ILK, DDB1, SNX5, CCDC167, PTPRN, PTPN18, MDK, DEDD2, SRGAP2, PHKG2, INTS6, TIMM29, TNRC6B, CCDC34, DCAF6, NELFA, VPS25, ETV5, CFI, BORCS7-ASMT, TUBB3,
ACVR1C, TKT, TGFBR3, AGAP3, LHX3, ZNF547, PABIR1, CUL4A, CCNG1, TMEM72, H2BC4, ELN, SRP72, STIM1, KCTD18, YKT6, RAB3C, FNDC3B, NUBP1, LY6G5C, RNF6, VSIG10, CCDC148, KCTD10, VAMP3,
ARMC7, TGIF1, CXCL12, PTDSS2, PNKD, TRIM38, DHRS4, DCTN5, ORM1, PRKAG1, UBB, POLR2J, BOD1, GLUD1, RPL37A, PSMA4, AP2M1, IQGAP1, WDR45, PPP1R37, TBC1D22A, ATP5F1C, SPTY2D1, PWWP2B, NCAPH2,
NDRG4, GON7, PI4K2A, MPLKIP, SPOCD1, NDOR1, SSR4, EFCAB13, PHYH, TBP, CENPH, PRKCE, RPS3, PLEKHF2, SH2D2A, BCDIN3D, RASSF7, STOML2, FBXL17, DIXDC1, SNRPF, SLC5A6, GSTA4, CEACAM1, UTP14A,
CDK11A, RAPH1, CC2D1A, MYG1, RSAD1, TOR4A, CHFR, HMOX2, VPS33A, TFB1M, GPN1, SLC43A2, DNAJA3, EARS2, VAX2, CCDC43, PMF1, FSD1L, CIT, GRK2, SIRT4, MIPEP, DCLRE1B, ANXA4, SMC1B,
PRPF40A, NSFL1C, CFAP68, BUB1, DDX56, REX1BD, SPATA6L, PLEKHM3, UBE2D3, FAM227B, PODXL2, IDH1, POU2AF1, PPM1M, TDP1, KPNB1, ATG10, PPARA, SFPQ, LYPLA2, ASPHD1, PRMT5, SHFL, MKLN1, ANKRD13D,
EBPL, DMAC2L, C8orf76, USHBP1, ZBTB10, TM7SF3, APOH, SPC25, RAPGEF3, ADSL, FOSB, EIF4EBP3, MLLT3, HIKESHI, MARCHF3, TFAP4, PPM1B, ZNF587, C18orf21, GMIP, POMP, FBXO25, ADGRA3, TRIM17, MAPK7,
C1orf50, SLC30A6, TYW1B, ALG1, MRPL49, EXTL1, DOCK1, ARHGAP1, CRY2, SPC24, H2BC17, LIFR, ZNF473, HFE, GLT8D1, TMC4, RFLNA, KDM5A, PITX3, KIF23, MOGAT1, DEAF1, TMEM186, DBF4B, OPRM1,
MRPL3, ZDHHC7, TTC21B, ZNF841, PGRMC2, LRRC61, CTNNA2, TIPIN, EPC1, VWC2L, AGK, KAT14, LTAP1, FANCI, SNX4, NDUFA9, RBM28, HINFP, CHST8, UBE2Q1, TEAD2, SDAD1, SAMD4B, OGFOD3, H2AZ2,
ECH1, NAA16, CEBPG, OSGEPL1, TCAIM, POFUT1, CLDN7, NAT1, MICU1, DEF6, SLC2A1, CD163L1, CRHR1, WASF2, THAP10, PDIA3, SH3YL1, SASS6, NCEH1, ERCC5, ABCB6, NFATC3, SLC25A24, ZNF461, SLC12A5,
SULT1C2, COG1, PLEKHB2, MRPL20, ARL15, ZNF517, BARD1, GRIFIN, SNX1, CNPPD1, PTK2, SLC9A5, MPC2, TFRC, ZNF598, P4HB, DYRK1A, TTC16, LZTR1, MYOM3, SEC23IP, EMC3, MIEN1, SMURF1, ETF1,
MT1X, FAM13B, ZBTB41, MRO, TSHZ1, CAB39, ID1, RTCA, G6PD, TEP1, CDC42BPA, UBOX5, UGGT2, HMGA1, ANKMY1, HAPSTR1, TEX30, SEC61G, UBALD1, SERPINI1, IL1B, B3GNT3, FST, CASZ1, TVP23B,
MED12L, CNOT4, ACADSB, TMEM106A, DNAAF9, CCDC150, PLPBP, TMEM126B, TOB1, RNF216, YBX2, SRCIN1, PRR5-ARHGAP8, RAB3IP, NUP58, EXTL3, KRTAP5-5, ACADS, NR6A1, RPS15, SVIP, MPZL2, NUB1, TRA2B, FBXW4,
H3C1, XTBD1, PAK1, HELB, FRYL, MTHFD2, ZBTB38, ZNF419, PYCR2, SNRPB2, REEP5, MYBL2, LETMD1, ZBED11, MARCKS, HSF4, TRA2A, NUDT22, RNF213, DNAJA2, SLC25A35, NR3C1, STMN3, RNF185, ROM1,
CCR5, RACK1, TOR1B, LUC7L, PHGDH, PHB1, RAD54B, CLIC4, RAP1GDS1, AHCYL2, NFE2L2, ATRN, PPP2R3B, PLEKHN1, ANXA11, SMAD4, SESTD1, DENR, TNFRSF14, PEDS1-UBE2V1, HS3ST3B1, GZF1, SRGAP1, USP34, CCDC120,
SLC12A4, IFT38, TCEANC2, THAP2, INKA2, PLPPR2, PDCD10, PGAP1, CLDN6, MAP2K6, RCCD1, CARD8, SEC62, PHLDB2, HECTD1, HAUS5, LDAH, PLLP, TSPAN10, SLC51A, ZNF501, FGL1, ENTPD8, FMNL1, CCNDBP1,
PRMT3, JPT1, TSPAN19, RGS20, ACBD5, RPS9, PYROXD1, APOO, HOOK3, THBS4, CEP41, ATP5PF, TMBIM4, ACAA2, CFB, USH1G, KAT8, PTPRH, DCLRE1C, YTHDC1, PPP1R42, N4BP1, TTLL4, GTF3C3, MCFD2,
SH2B1, MBD3, CCDC90B, TZMP1, SEL1L, TULP1, SPRY1, CDON, WSB1, DLX1, HIVEP1, MTBP, GDI2, PICALM, MINK1, NDE1, ARMCX6, IDH3G, MNAT1, PURB, GPRC5B, TRIAP1, ZNF605, HDGF, SLC33A1,
ANKRD36C, NCOA5, HYCC1, PFDN6, PFKFB1, RASSF4, SLC2A3, CST3, RINT1, TMBIM6, VAV2, EIF5A2, F5, NOTCH2NLA, BORA, SCGB2A2, KNTC1, STX16-NPEPL1, MOB4, SNIP1, FBXL12, NDUFAF8, ELMOD3, CORO2A, RPL12,
SLX4, SLC39A9, EGR3, NINJ1, BAG6, TP53I13, FMO4, PRDX1, GON4L, SMDT1, ZNF286A, NPW, TMEM120A, CBX7, SASH1, ASNSD1, PSMA7, ENPP3, SMARCA4, PITPNA, FSD1, CPLX2, SEMA6A, CCDC63, KCTD14,
YEATS4, NDUFB8, PHYHD1, PSTK, MBD6, MYO18A, BCL2L11, LMLN, B3GAT3, NSUN5, ITM2B, ATP6V0E2, PMPCB, KATNA1, PNO1, HNRNPA2B1, SMG1, PDSS2, IGFBP1, SEMA4F, MCM8, UPP2, SRC, MEGF8, SUN2,
ABCC11, TYSND1, ALPL, RBAK-RBAKDN, DNAAF10, PLEKHM1, SPRYD3, KLHL22, ZKSCAN1, PEX5, H2BC18, CYSTM1, EIF2S3, ZNF846, FKBP3, KIF21A, CLU, ZNF207, SPOPL, ANKS6, MAML1, ZC3H7B, GLRX2, LIME1, POM121C,
PPM1J, TIPE2, TPRN, ZDHHC4, MFSD8, ACADM, RPL36AL, ZKSCAN8, RNASE11, PHF10, DENND1A, CACNA1A, CDC37L1, RNF145, ERCC6, UEVLD, PBX2, SLC25A1, SNX6, TRIR, SMAGP, AGPAT3, NF1, COX6B1, EPS8,
HIP1, GFM2, ZNF362, CACNA2D4, IGLV3-32, ECHDC1, MAPK6, MTRES1, PPFIBP1, RAB3D, MAP3K3, ZNF747, GLMN, PCSK6, ACOT7, NIBAN2, ZNF845, SLC27A5, PDCD6IP, NEDD4L, CMSS1, CFAP54, KLLN, HSPA1A, ABHD8,
PCGF5, FNBP1, RAB40C, DOCK6, IPPK, PPP4R3A, ARL16, ZNF703, API5, PIERCE1, CHCHD7, ABL1, ZNRF3, STK16, USP42, IGFL4, SLC9B2, FABP3, GALK2, OGFR, EFNA1, NAGLU, PIGG, REPS1, LRRC8D,
ITPKA, MEX3A, SRRT, TGFBI, DUSP1, ENO2, KLF11, MTFP1, STX16, DQX1, SART3, PER2, CCNH, ZNF572, UBE2V1, PPP2CB, KMT5B, DENND10, COX7A2, APAF1, CNBD2, TDRD7, SCGB1C2, GLYCTK, ACTR1A,
POLR3H, THEM4, SEC14L1, ZNF133, SERPINA5, WDR27, EFTUD2, PHAX, SCAP, GLRA1, CYP7A1, ARID5A, NFU1, ACY1, SLC8A2, ZFP69B, TMEM101, FAM86B2, ZNF589, TMPRSS6, UBA2, CCNB3, IGDCC4, ASMTL, DGAT2,
APMAP, TLCD3B, PRICKLE4, NECAP1, PRR4, PAXX, YJU2B, NDUFAF5, UGT2B10, RCHY1, CEP78, FSTL3, EP300, PTCH1, COMMD7, ZNF211, TYW3, MCU, NAA15, MAP4K2, CFAP74, BUD31, SNRPD3, PWWP3A, C1orf159,
AQP6, LMAN1L, CENPF, MAPK8IP3, FERMT1, RPGRIP1L, SMIM7, LAD1, GADD45B, VPS37A, H2BC21, WRAP53, SLC67A1, FHAD1, ABCF1, PABPN1, GMNN, LIMD1, CASP10, GNPTAB, PBRM1, NSD3, TRIM41, SYT5, AJUBA,
HEXD, DCLK3, KCNH6, TAF5, AP2A2, PCDHB13, CHEK2, AKAP13, PIBF1, ZNF781, PNPLA6, CIAO2A, OVCA2, ZNF426, GALE, TASOR2, KIF12, GALNS, FAM86B1, NCOA1, LRSAM1, PDP2, FBXL20, TMEM208, ERLN,
FOXJ1, EPCAM, FAM114A2, ZHX1-C8orf76, TAS2R14, PIGP, PPP1R35, RACGAP1, ANAPC11, CMTM3, KLHL12, AGFG1, CUL2, FKTN, UBE2E3, THPO, PHLPP2, FYCO1, SPNS1, IL6ST, GINS2, DNAJC25, OAZ3, PPAT, CDK3,
MFF, ARPIN, ZNF277, TBC1D5, ANKRD36, RRM1, TFIP11, H1-0, ZNF510, DNAJC30, CFAP52, RIOK3, PTRH2, KDELR2, EHHADH, ARPC5L, CYGB, EIF3A, NPLOC4, HMGB1, EHMT1, ELOC, PIAS4, TINAGL1, AP3S2,
LURAP1L, CPSF6, TPRKB, ALAS1, C2, C19orf73, PDS5A, MED26, ZNF579, LUZP1, NPAT, ZNF668, C1RL, TOR1A, PPP3R1, UGT2B4, TRMT6, SLC4A8, CLIP1, PDIA6, DRG2, PPP4R3B, ECHDC2, CDT1, UBAC1,
CPT2, DPM2, SLC25A37, PLA2G6, KPNA7, ATP10A, MIDN, TBC1D13, C3, ARL2BP, MEMO1, ABCF3, SESN1, GOLGA8B, DNAJC2, BAALC, EIF4A2, BBC3, BLM, LCMT1, ZMYM5, METRN, GPR6, TVP23C, CFAP206,
TBC1D9B, RAB2B, METTL9, TAF2, RLF, COX7B, ELOVL2, BBOX1, KDSR, MSH5, TMEM38A, SACK1D, TTC5, SYNGAP1, JMJD4, POFUT3, ATL1, TXNDC11, UQCC6, GTF2H3, GABBR1, KLHDC3, GFI1B, TUT7, B3GALT6,
TNFSF12, SF3B5, RASSF5, NOB1, ODAD4, WDR73, SRFBP1, TUBGCP3, MYH9, MYPOP, CSRP1, MREG, HOOK1, SUZ12, ZBED5, DBF4, NAB2, PRKAR2A, ATOX1, SH2D3C, MC1R, ZNF155, SEZ6L2, RBM14, NME6,
CATSPERD, DYNC2H1, S100A14, ZC3H15, UBXN11, DLG5, MRPS17, EIF2D, CHMP1A, CHKB, ATXN10, SLC38A6, RBM3, YIPF6, FBXO27, ZNF580, COTL1, TDRP, CCL16, SOX7, H2AC4, NSA2, CD7, TXNRD1, LRR1,
SCLY, TEFM, TASOR, NKAIN1, RBFOX2, SFXN5, CD8A, TAF1C, NET1, EGLN3, PIP4P1, SEPTIN8, LRP10, PBX3, KRAS, DDX27, PPP2R5D, RPE, WDR26, THUMPD3, NXF1, ZNF45, FLVCR2, LSG1, TMEM128,
CCNK, SH3TC1, GINS4, EEIG1, SELENOP, SLC9A6, STX1B, MST1, NDEL1, RPL38, SPAG1, MRE11, SINHCAF, ABHD11, ACSL5, GABPB1, DNAJB12, PKP4, JTB, ARID2, CFAP276, COXFA4, ZNF263, CEP112, GIGYF2,
MINPP1, TRIM28, RBCK1, ZNF248, ICA1L, MIDEAS, RELT, DDX59, PGBD5, CYP8B1, PRIM2, PACSIN2, UXS1, THOC5, ADAR, PEX10, NDST2, WNT2B, SLC9A1, ZNF114, ABHD6, LSS, RABL6, RNF139, MKRN1,
DERL2, MARCHF4, SLC6A12, SERINC4, ARL14EP, EIPR1, GTF2E2, NBR1, SMO, TAF11, ATAD3A, HIRA, SUCO, PNPT1, GABARAPL1, MRPL9, FXN, DDX1, SLC38A12, FOXN3, TEX10, PPP3CB, LRRIQ1, FUT6, TBC1D16,
TMEM219, MRPL53, ASCC2, PRLHR, AP1G2, DRG1, MZF1, NDUFC1, RPS17, VPS72, AZIN1, CPAMD8, CYB5R4, EME1, NGEF, GPHRB, TSPAN17, THYN1, CNIH1, RAD9B, PTGES2, SMPD3, FADS1, ARMC5, MIA3,
RAB18, LTBP3, RFX2, MAPKAPK5, CCN2, SMG6, GNL2, UBE2D2, COL16A1, UBXN8, FAM162A, PTPMT1, THAP6, TMEM42, EHD1, NPTN, CCNC, CREBZF, VPS37D, MRGBP, ID3, BAX, SLC19A1, CES3, TADA1,
RBM17, KDM3A, SMARCD2, JUNB, EXD3, NDUFAB1, WASHC2A, CCR10, NOC3L, POLE4, BCL7B, INPP5B, STK32C, EVPL, DDX25, CA5A, TRAF6, AHSA1, METTL25B, KIAA1191, GNPTG, SLC25A45, IFRD2, MAGOH, MATCAP2,
ZNF26, SSH2, CDV3, SDC1, ECHS1, CEP131, CNTNAP1, AKAP8L, POP5, BAIAP2L1, INHBA, DMAC2, CCDC68, KAT5, TMEM87B, HSPB1, DDIT4, STK4, SNRNP200, MRRF, TRIM26, TCP11L1, ZNF296, RAB40B, CASTOR3P,
EXO5, ERBB3, ZNF839, EXOC3L4, TMEM248, HPS5, KCTD16, BAIAP2, TUT1, PCSK1, KAT6A, USP36, ACTR3, OLFM1, TNFRSF10B, CDKN3, RTF1, YWHAZ, RFWD3, SDHAF3, SRP54, WNT9B, BNIP1, ADNP, ITGB1BP1,
SLC25A28, CCDC14, NT5DC3, NBEAL2, LRRC75B, DDIT3, MT1M, OXA1L, IBTK, SCN9A, SEZ6L, PNPLA7, SYMPK, SULT6B1, KNL1, CBX4, AAGAB, SYVN1, LINGO1, VPS28, BTBD19, INO80B-WBP1, CDK5RAP2, TAB3, STX18,
SLC29A1, ZSWIM9, RFC2, BARHL1, JOSD1, OSBPL7, CDC14B, GALNT12, SEMA3D, ADAT1, VPS54, LIMS1, TENT2, SMAD2, LDHD, ZNF134, FOXN2, MYADM, ATP6V1C1, RPS29, CYP4F11, EPHA2, FOXRED1, ZNF629, MAFB,
ACTL6B, CTU1, BCL2L13, TIMP3, COX7C, ATP7A, FKSG59, TTC33, RER1, UNK, CSF3R, RPL41, SPOUT1, MCMDC2, PERP, RAB37, CDKN1A, UQCRC1, CCDC186, ENDOG, ZSWIM3, CAPG, MARK4, NDUFAF1, ABCB10,
DPF1, RAB3IL1, LRWD1, GAA, MED25, HELZ, ZBBX, ITSN1, SDCBP, TACC3, BPNT1, ZBTB4, ETV6, STEEP1, FTL, UBE4B, NUP43, DHRS11, EMC1, TNFSF4, RRP15, RAD51, UTP6, RNF2, RUNDC1,
RMND5A, ANAPC2, PRKN, EIF2AK3, RFC1, CPLX3, AKR1C1, CAMSAP2, CACNA1D, H6PD, ATP6V1G2-DDX39B, APOA2, CCDC25, TFB2M, PCCA, POLR3C, SHOC2, RPLP0, UBE2H, CPS1, SRARP, TRAM1, WIZ, RABL2B, CIC,
TMEM59, VMA22, IER5, HIF1AN, WNT3, ADAMTS17, RAB7A, ZNF551, CNTRL, GPR162, H2AX, TJAP1, KIFC2, SIPA1L1, PDZK1IP1, PABPC4, TLN1, STK25, CLCF1, DST, TP53RK, MICU2, SLC25A10, MRPL42, SRRM3,
NPIPB2, ATF7IP2, ARID1A, NSG2, ELL3, DNAAF1, VPS8, ARAP1, MYO1C, SLC6A15, ZNF771, GCKR, YTHDF1, ZNF646, USP27X, DRD3, BLTP3B, MIX23, MTR, NADK, MRPS18C, QKI, NDUFS3, PRCD, BUD23,
HAUS8, HEMK2, DBNL, GGACT, FOXQ1, EPHB4, RFC5, PCBP2, ARID5B, CDK6, MRPL1, DPF2, PSMG2, ODR4, ZNF397, KRTCAP2, L3HYPDH, POTEF, DCTPP1, RASA1, YIPF5, UQCC5, GCDH, ACTG1, S100A11,
GMEB2, SRP14, GOSR2, VPS13D, HCFC2, DNAJC11, DDX47, INTS10, TFEB, LDAF1, DENND1B, CA10, PTMA, DLG4, SPIRE1, ILF3, LRRC14, ARFGAP3, ABLIM1, RTBDN, NEU3, ESF1, HROB, ICAM1, KHNYN,
APEH, NAT8, PMM1, ANO6, ANKRD49, STRADB, LRRC71, G2E3, PGAP4, TCF12, RBM18, APOF, MLH3, SLC35E2B, SIGIRR, SAP30L, IREB2, SYS1, PLEKHJ1, DIMT1, AGAP1, EIF2B1, MTA2, ABCC12, MRPL45,
BBLN, GLG1, ARHGAP17, FBXL15, ERRFI1, ZFP82, LIMK1, MEAF6, METTL27, ASCC3, SYCP2, ZNF37A, UBE2W, OSBPL9, SUGT1, ZNF140, AHSA2P, GNB1L, PHACTR4, STRA8, FAM169A, SOX18, SYT8, ACBD4, ACOT13,
KIF5C, SH2D5, SCAMP5, KIAA1671, FBXO3, RNF144A, DNAJC19, OBSCN-AS1, DYRK3, NUP35, EEF1A1, NUCLEOLIN, F2, COX15, ERBB2, MRPL28, KIN, MYL11, HSD3B7, FBXO34, TANC1, GSS, FBXW11, TMEM179, CDK18,
CHMP3, ATE1, STT3B, L3MBTL2, ORMDL3, ANP32E, TRIM24, SLC7A11, TCEA2, ALG12, COA1, USP44, UBE2L3, VPS52, LACC1, OXCT1, FAM53C, CENPV, ZNF684, RWDD1, CDKN2C, SPCS1, ITGA9, A2M, FARS2,
CLPX, PTPN14, BAZ1B, CXCL17, CDC42, CDCA7L, SMPD4, MORN5, RBMX, FAM43A, CACYBP, TBC1D14, SPTBN4, UBR7, DHRS4L2, INTS12, P3H3, MFSD1, NACA, RBP5, SIK2, SMYD2, ZNF343, EFL1, C11orf52,
YIPF2, IQCH, ZNF584, DRC9, CTR9, NUP107, ASS1, UBXN2A, GET1, TBC1D12, KIAA1217, CDK5RAP3, LIMK2, DYNLT2B, RPL8, USE1, SON, PRPF4, CD63, IFT140, DNAJC16, ATPSCKMT, RNF8, AMD1, KMT2C,
ESPN, JPT2, ARL3, RTF2, EYA3, MCF2L, ADGRB3, MCRIP2, AP4B1, AXIN2, HERPUD1, FBXO32, ZFR, KTN1, VPS36, SLC8B1, HHATL, SH2D6, CCDC91, LIG3, ZNG1C, NOC4L, ARMC12, SUN5, VAT1,
TRAPPC13, ZFAND1, RILP, ALCAM, KRT7, IRF3, ZHX2, LYPLA1, KDM4A, EPS8L1, A1CF, TMEM82, NFATC4, GPRC5C, IRF1, SGTA, RAP1B, PTEN, TTBK1, CRYZL1, MTHFD1, ACTR8, CENPU, ST3GAL5, PHOSPHO1,
MRPS23, DMTF1, NEUROD4, ADISSP, TPH2, VCP, TP53, ZNF224, ETS2, GSAP, SLC4A2, TRABD2A, KATNBL1, EXOC7, HGS, SNRNP48, BICDL1, APOA1, DLX6, IFT88, CAPZB, TMCC2, SLC7A7, SEPTIN10, WAC,
ARNT, UTP4, HOXB5, HSPD1, SERPINH1, AKR1A1, EIF3F, PPARGC1B, RFX1, ORMDL2, EXT1, CARHSP1, MRPL58, DPP8, TMEM203, FAM3B, C2orf69, HSDL1, NEK4, EDC4, ZNF641, PSMB3, PTMS, SERTAD2, MAPK12,
ATP5PD, TTLL11, ITGA5, INPP4A, RAB5C, DYNLT2, TNFAIP8, HMBOX1, PCBP1, TENT5A, MLXIP, MYL6B, TMEM43, TMEM250, KANK1, KBTBD7, VDAC3, BDH2, SLC12A9, DOLK, GNL1, LDHA, WDR53, MRPL55, RALGAPA1,
TRAP1, GCC2, HIPK3, PSME3IP1, ANP32A, GPR35, RPS10-NUDT3, MB, AP1B1, MRPL44, SOX5, DENND4B, MPST, LMO4, RAB21, SYNGR2, ZNF786, PFN1, PSMG4, PPOX, PQBP1, CADPS, AP1S1, FASN, B4GALT4,
PLEKHB1, CIRBP, GSR, DCAF11, IGF2BP2, AURKAIP1, TMEM184A, COIL, PRDM4, MTHFSD, NFKBIA, GRIK4, SH2B2, CSRNP2, ITPR2, HIGD2B, SCN4B, ATXN1L, KAZALD1, NUP50, ACSL6, KIF1B, POFUT2, BTG1, SNAPC5,
TMBIM1, EIF3K, BET1L, PIK3R1, RAB31, ASF1A, HOXA13, TFPT, FBXO38, WHR1, UBE2V2, TMEM98, SLC5A9, ARHGEF16, C5orf63, SMC3, ZNF692, ICAM5, LEAP2, TUBG2, SECISBP2L, NRIP3, ZFHX2, PBK, PIGO,
TAPBPL, CDC25C, ARFRP1, GTF3C4, SCRIB, STXBP3, RNF11, PROKR1, LGALS1, MET, IFT22, BTN3A1, GPR146, AURKA, LARP4B, MMP15, NOP58, MRPL14, NKAP, WNK1, SCAI, CSNK1G2, DLD, MDN1, EIF1AD,
PSMF1, SEPTIN11, MAPRE1, DCBLD2, GNAZ, SLC3A2, FCGRT, TMEM140, APPL1, FMO5, EIF3J, EPS8L2, TANGO2, DLC1, PPM1D, AGO1, NFKBIL1, LTBR, TACO1, AMZ2, RSRP1, DORIP1, ARMC2, ETFBKMT, HERPUD2,
RGMB, ZSCAN23, LRIG3, UNC119, LRIG1, CCDC125, U2AF1L4, GSKIP, ATAD3B, ARHGAP40, TRAFD1, ZNF117, CUTA, DOT1L, METTL1, ERGIC3, KLHL7, HELQ, SSUH2, TCIM, HIC2, MOGS, FANCA, FBXO31, ATG2A,
CA11, PLA2G4C, SUFU, ETV3, UBXN1, GPR160, DAGLA, TMEM14A, CCDC9B, CDKN2D, CENPK, PKD1L2, PPP1R16A, SLC16A5, SULT1A2, TP53INP2, ESRP2, HDAC7, ANKS3, RCN1, PNPO, SEMA4C, ARFGEF2, SLC25A51, BCL6,
ACSS3, EXOC3L1, AOC2, HCFC1R1, ROCK2, ZFYVE21, TM9SF2, SMIM24, SERPINF2, ABT1, TRIM13, DDX19A, SANBR, MAP3K11, CCZ1B, MINDY1, MDP1, RIC8A, HMGXB3, RPAP2, SNX2, CBX3, PRPF3, TM2D3, VTN,
WDR45B, MOB1A, PLCG1, COPS6, THRAP3, SDHAF4, LYSET, GNG4, RHBDF1, DNAAF8, LMCD1, PHIP, NUSAP1, IQCB1, ZBTB26, RABGEF1, TMEM134, COPS7A, C1orf198, ZNF592, LMBRD1, MORN1, RAF1, EXOC6B, CEMIP2,
AMN1, P2RX6, LONRF1, AATF, CRIPAK, ACTR6, CRTC3, SMG9, TK2, ACIN1, OPN5, PPP6R3, DAXX, USF1, FCSK, ALKBH1, NEURL2, HDHD2, CLCC1, NOMO2, SLC43A1, CSNK1E, EPM2A, CDC37, CABLES2,
CENPT, TMEM214, PNPLA3, NAPA, TSC22D2, CTSH, ISY1, CEP152, E2F1, FAM193B, PPCS, ACTL6A, WDR70, MTHFD1L, MALSU1, TRIB3, GPR19, HUS1, MYO6, MAP3K6, FAM185A, CYP24A1, MRPL40, PDK4, PLEKHA6,
EIF4G1, RECQL4, TRAPPC8, HAL, DHX33, STARD5, MAPRE2, ZNF653, NR1H2, NRXN2, DAGLB, KLC2, EEFSEC, AIMP2, IL34, SLC35D1, LRP1, NPPB, GGPS1, PRND, SLC26A6, HES1, CEP63, CTNNA1, NSMCE1,
FANCD2, PDE11A, STRADA, TJP2, SPHK2, GPALPP1, AFG3L2, CENPW, ILKAP, MRPL11, KIF2C, COPS5, PPP1R13B, SIX4, POLR2C, CAMTA2, LOXL4, CA13, CEP89, MROH8, CMC1, HSP90AB1, ADAM15, SCAMP3, PDZK1,
GNAQ, RTTN, RANBP2, PEX5L, UHRF2, ZNF143, MRPS15, PABPC1L, MANSC1, MRPL4, FAAH, TMEM106C, ANKRD62, HSPE1, PEX14, TTR, GSX1, DDX21, TRIM11, GATAD2A, HOOK2, SAA4, SNORC, C2CD2L, RSBN1L,
CCT4, CYP2E1, MRPL36, UBE2Q2P16, EIF1B, TOR1AIP2, PXMP2, FAM107B, CTSA, RAI14, PDLIM1, MRM3, RUSC1, ATP13A1, ZER1, SRSF11, CALD1, THADA, PPP1R12B, DTWD1, CCDC69, METTL21A, RAB11FIP3, HNF1A, ZMYM1,
PDS5B, ABHD18, TFPI, DIAPH1, HP, TIMM10, QTMAN, BCAR3, RHCG, FAM120B, PPP1CB, KCNB1, THAP12, CELF1, STRN4, FOXA1, SLC2A11, KIF1C, ADCK5, DNAJC25-GNG10, MAP3K14, NODAL, WDR43, IFITM2, TTK,
ZNF529, TSC22D1, USP19, CASP7, RPL23, FBL, ZDHHC21, KCTD13, AMER3, PGBD3, MBLAC2, FNIP1, SMYD4, FOSL2, NEU1, SPTAN1, VGLL4, SLC22A23, CHD6, PUS10, CYP4F12, CORO7, PIGQ, ISCA2, PITHD1,
EPB41L4B, PLCXD2, CORO7-PAM16, DHDDS, HEXB, CAMK2G, NEMF, EPG5, BEND3, OMA1, CARD10, CCPG1, USPL1, STAG2, SKA1, TNFRSF10D, UAP1, C14orf93, DOC2A, TMEM266, PRKCSH, PSMC4, KDELR3, KIF18A, SNX30,
NRAS, TNPO2, SMIM1, HDHD3, RFX3, REXO1, COPG2, WDR37, CLK4, GPATCH11, TMED6, N4BP2L2, HSD17B6, PSMB6, ZWILCH, EML2, ZNF285, FMNL3, KXD1, TSFM, HLTF, PER1, GLE1, AMMECR1L, COX16,
TNIP2, UMPS, CDC42SE1, MTF2, AP2A1, GFAP, EZH2, NQO1, KDM4C, TMEM94, RTKN, BSX, RBM25, TRAF7, FBLN1, KIF3A, HNRNPLL, CNST, VSNL1, SEC16A

Transcription factor: SLC30A9 (solute carrier family 30 member 9)
